# MP:0000609 abnormal liver physiology

Organism: Mus musculus
Source: Enrichr library MGI Mammalian Phenotype 2017
Set type: genes associated with a phenotype

Genes (91):
Slc26a1, Crtc2, SLCO1B1, Pank1, Scd1, Il10, Nr0b2, Apoa1, Abcb10, Atp8b1, Cyp1a2, Mlxipl, Stat5b, Apoe, Insr, Jarid2, Rbp1, Nfe2l2, Gpam, Cyp1a1, Klb, Dbi, Mark3, Kl, Egr1,
Lrp6, Pemt, Gclc, Cygb, C1qtnf9, Cebpa, Slc43a2, Cd36, Scarb1, Cyp7a1, Abcg5, Sult1a1, Asgr1, Abcc2, Mat1a, Tnf, Epo, Ppargc1a, Slc38a10, Nr3c1, C3, Shmt1, Rhbdf2, Elovl5, Xylt2, Ccar2,
Cyp19a1, Tlr4, Ghrh, Angptl3, Abca5, Slc13a5, Nsun2, Lrp5, URAHP, Pex2, Bbs4, Slc27a5, Gba1, Rad18, Sat1, Senp1, Sod2, Letm1, Clcn3, Fas, Acox1, Cox6a1, Sec24a, Lbp, Fah,
Slc22a1, Agrp, Ahr, Ldlr, Sirt7, Glmp, Fgf21, Cav1, Mapk9, Ercc1, Cyp8b1, Nr1h4, Nos3, Tbc1d10a, Slc40a1
